factor VII deficiency
Homo sapiens, DISEASES (Jensen lab), knowledge channel; confidence from 1 to 5

A blood coagulation disease that is characterized by easy bleeding, has symptom epistaxis, bleeding of the gums, menorrhagia, and occasionally hemarthrosis, and has material basis in autosomal recessive inheritance of mutation in the F7 gene, which encodes coagulation factor VII, an important factor in the clotting cascade.

Identifier: DOID:2215
Synonyms: F7 deficiency; factor VII deficiencies; hypoproconvertinemia; stable deficiency
Parent terms: is a autosomal recessive disease; is a hemorrhagic disease; is a Inherited Blood Coagulation Disease; is a Coagulation Protein Disorders

Genes annotated directly (1):
- F7 (coagulation factor VII): confidence 5, MedlinePlus
